# U118

Organism: Homo sapiens
Source: Harmonizome dataset BioGPS Cell Line Gene Expression Profiles
Set type: cell line
Association: gene-cell line associations by differential expression of gene across cell lines
Measurement: gene expression by microarray

Human neuronal glioblastoma (grade III) cell line. (BRENDA Tissue and Enzyme Source Ontology, BTO_0004605)

High expression (452):
DCN, FOXF2, FABP3, GABRB1, COLEC12, SHISAL1, BBS9, OAZ1, NFIC, RBPJ, NCDN, LPAR1, NAPA, LTBP1, MMP2, APH1B, ALAS2, PLA2G4A, EDNRA, COL14A1, AJAP1, SLC14A1, IL1RN, SNTB1, TNFRSF11A,
PCDH7, FST, NUDT18, UBXN6, GPX4, LRP1, PKIG, RAB27B, PIP5K1C, LUM, CTSA, PLPPR4, GSTM2, MSRA, TBC1D17, RHBDF1, CTSD, XYLT1, CENPB, JAM2, DENND1A, SFRP4, LRRC15, IL36RN, CLEC3B,
CDH10, SH3BGR, RORB, CAMTA2, RGS17, EVC, PHEX, RPL13P5, MAN1C1, PLEKHF1, CA5B, SRGAP3, ADCY8, HSPB6, SECTM1, RAB11FIP5, PPP1R7, IFFO1, RNH1, ZMAT5, TNFRSF11B, ARL2, FPR1, DAP, RIN3,
MED16, RGS3, SOBP, SH3GL1, HOMER3, ABCC1, PLPP3, SGSH, TWF2, BMAL1, MCF2L, ARL6IP5, COPZ2, PSMD9, BMERB1, WASHC3, AP2S1, DNAL4, TECPR2, CORO2B, TMPRSS15, EFNA5, CD33, P3H3, NALF1,
AQP9, SOD3, SNED1, IGFBP1, HGF, CAPN5, KAZALD1, MTERF4, PTGS1, FAM107A, ARHGAP22, ADGRE1, EYA1, FIG4, MAP1A, C21orf91, GDF5, HK1, STX4, CARS2, PLEKHM1, BABAM2, C11orf68, DMPK, THAP10,
GPX1, ATP6V0D1, CRAT, TOLLIP, CLGN, RDH11, GSTM1, UBE2E3, SCPEP1, CMKLR1, MEF2A, WDR83OS, LRIG1, ACO1, AKR7A2, GET3, EFS, SYNC, SMPD1, BAD, PCOLCE, NSMAF, PTGER2, MARCHF8, VAC14,
NID2, NAP1L3, CCN3, FAIM2, SFRP1, P2RY6, PALMD, RGL1, SYNE3, PAMR1, CTSK, CRYM, AK5, COL15A1, RAI2, RNF24, ST3GAL1, UNC5B, CDH12, TIMP4, RAB36, NDP, BAALC, MYO15B, NKX2-2,
RABEP2, ABHD8, LOXL1, TPM4, CA11, SH3BGRL3, SLC31A2, LRRTM4, PIGT, IL17RC, CD68, MAGEH1, CCDC85B, DNASE2, SMPDL3A, UBC, MVP, ZFTRAF1, HCFC1R1, SPHK2, MFAP2, KXD1, ACVR1, MEOX2, CROT,
SOCS1, ERCC1, FNDC11, CYBRD1, ISCU, OSTF1, HRH1, CTSL, VEGFB, NTAN1, LSS, VENTX, MTHFD2L, STIMATE, ZNF668, TNS2, CHPF2, NUMB, EML1, TMEM158, RTN4, SLURP1, LIMK1, PTGES, SEC61A1,
SIGLEC15, CCR1, ITK, ECM2, LDAF1, C14orf132, PORCN, ADAMTS5, SCN3A, ITGBL1, HSPB7, SERPINB8, ANK1, RCAN2, SGCG, PCDHGC3, CTSB, NPTX1, CTTN, PID1, PPP1R3C, FZD6, AHNAK, EPOR, IFT57,
MYH7, CYB5R3, SERF2, CACNA1A, HCN2, ANO10, CH25H, TNFRSF1B, RAB31, GEM, WSB2, PLPP1, NDUFS8, B3GNT1, PGLS, CCDC92, EFEMP2, ALAD, DOLK, IGFBP6, TACC1, FBXL12, F2R, TMBIM1, PLCB1,
ITGA5, NT5E, GABARAP, C1R, ANXA1, CPED1, F8, MDFIC, CSTB, BPGM, TRIM68, PACS2, ATP6V1D, SOX12, STK17B, PDGFRA, C1orf54, NCS1, CTNND2, MFAP4, ITPKA, ANGPTL2, CHI3L1, THEMIS2, PLEKHA4,
MTSS1, CDH18, FLVCR2, TBC1D19, GPR37, PGPEP1, KANSL3, COL6A3, CHMP3, AP2M1, USP4, LPIN1, SSPN, SLC7A8, STEAP3, POLR2E, PNMA1, KDSR, VCL, CAVIN3, BCL7C, TMEM43, FBXL7, HECTD3, CCPG1,
SHARPIN, KANK2, MT1X, CYP1A1, CEP250, BRD3OS, BSCL2, RABAC1, BNIP3L, EMC2, APPL2, STAC, AKR7A3, ZNF395, PSMD8, FTH1, CA12, FEZ1, PLIN3, DPYSL2, FAM32A, MMP24, RND3, ACYP2, LGALS1,
LRFN3, TPI1, PARP3, SERPINE2, RIMS3, KHDRBS3, CPEB1, AK1, MAPKAPK3, RETREG1, STX1A, UST, DRC9, SNPH, DOK5, KIT, NR0B1, CDH13, MMP3, MILR1, SLC9A8, MMP1, KCNB1, FIBP, MARF1,
CDIPT, TMEM165, TMEM53, KCNMA1, SSX1, METTL22, HMOX1, MED9, CAMK1G, HTRA1, NUPR1, TCEAL1, PCYT2, NXPE3, ANKRD13C-DT, GLT8D2, PHOX2A, EEIG1, INSIG1, EPAS1, CD2BP2, NR1H2, FAM114A1, FZD1, DECR1,
SLC6A15, LY96, RAB13, MVK, CD82, NPTXR, SH2B3, BCKDHA, PMM1, GNG11, GALNT12, DOCK3, AHR, PTX3, WIPI1, SERPINB2, STIM1, VEGFC, DNM2, FOXC2, SIRT6, DEXI, TCEAL9, PCNX4, BCL2L2,
NAMPT, BCHE, CDK20, CCN5, PDPN, SP140L, FAP, CALHM2, FLRT2, IL21R, GDF11, FOXL2, TFIP11, APLP1, PTPRG, GPR39, TK2, RTL8C, RAB22A, SLC38A6, LIN37, STOML1, SGPP1, CPQ, BIN1,
BMX, KLC1

Low expression (723):
ASH1L, TRAF6, LUC7L, GPD1, TSPY1, PLCG2, DUSP12, TMCC2, GTF2H2B, WAS, SH2D2A, MLLT10, TMEM212, ZNF473, ADA2, RPS14P3, KCNJ8, RPS14, PPAT, CTRL, XPO4, MAT2B, TOP3A, SH3TC2, PIP5K1A,
URB2, EP400, MTNAP1, MRS2, KRT83, TMEM63A, POGZ, ZKSCAN8, TMEM177, COG2, DNASE1L3, HEATR6, KCTD15, MEG3, SRRM1, PAIP2B, SETMAR, MED12, RPL9, RNF125, DSCAM, ESRRB, SRSF7, HNRNPUL2, HSF2BP,
SINHCAF, ADRA2C, HHAT, AOC3, SLC67A2, CELSR2, CKAP5, GNL3L, UTY, MMRN2, SNX27, PPP1R13B, DIAPH1, CYP4F12, TBX4, ADAR, TLE2, SH3BP2, DUS1L, PITX3, DUSP9, SOX21, DDX18, FNBP4, RABGGTA,
RBM7, FCGBP, SIRPB1, KHDC4, PCDH1, CDC23, POU5F1P4, PLEKHB1, CDYL, MED13L, SPEN, MASP2, TCOF1, NEUROD2, CEP135, EPHX2, ADORA1, RANBP10, RABL6, PRDM2, GCNT4, SUPT20H, CEMP1, KANK3, B3GALT4,
PIERCE1, RRP8, FAM193B, CDC42SE1, RAB4A, EHMT1, RPS6, RPS3A, ETNK2, PUM2, ZNF613, MARCKSL1, DCP2, RREB1, RPS15A, NKRF, RPS18, TCERG1, HIVEP1, AKAP17A, KIF21B, DCAF13, ATF6B, EPO, ZNF672,
LAS1L, PROSER1, ZNF273, UCK2, S100A12, ZNF124, UCHL5, ALDH1B1, SLC46A3, DND1, IL7R, ZBTB40, INTS1, IL27RA, CYRIB, TTBK2, EMX1, KCNC1, RAD51D, CHD1, TDG, ISG20L2, TDRD3, SMG5, RPL38,
FGD6, STIL, N4BP2L2, ATP1B2, MYH10, SRSF6, ZNF140, RPL27, ADH1A, BMS1, HEATR1, SNRPE, CHST15, DICER1, PITPNM3, CLEC1B, RCOR3, RPIA, GTF2H4, AANAT, SRPK1, ZDHHC18, HCG26, APBA2, GPATCH2L,
CYP2B7P, CELF3, PARP1, ZMYM3, PSME4, SMG7, SCNN1B, SNRNP200, APOC3, CEP85, NSUN5P1, KLHL9, BPNT1, STAT5B, PRICKLE3, CEP97, FOCAD, HNRNPU, ZBTB10, ZNF813, MAP4K2, AKAP7, AKAP1, PROC, CDK12,
NPY4R, SNAI1, PCNX1, PRDX6, RPL10, CARTPT, RPS11, ADARB1, E2F3, RBM38, MED1, GPR135, MDC1, RBM17, PHIP, LPAR6, HNRNPK, ZNF354A, TBP, ASXL2, SLC25A6, PRKCD, PRKG2, PYY, CAAP1,
LRRC37A4P, SLC4A3, METTL3, CRYBB2P1, DMTN, B4GALT3, DUSP22, ZMYM2, MED14, BRPF1, LBR, NSD3, CFAP20, TPR, HOXD13, HDAC7, IVNS1ABP, ATP8A1, TRIM29, RGS14, CLDN5, ODR4, RAPGEF5, EIF5A2, SEMA3G,
CLSTN3, PGGT1B, HELZ, PRDM9, DKC1, MTAP, TGIF2, GNL3LP1, TIMM17A, PLLP, PODNL1, TFB2M, TIPRL, EFR3B, KLK13, SEMA6B, RPS29, KLRK1, GPRC5C, PODXL2, CRH, CEP112, RPL26, GABRD, UBE2O,
PSMB4, EDN3, ONECUT2, PDS5B, WWC2, THRAP3, SLC44A4, FAM169A, CYP2C19, CCT8, CYTH1, PFDN4, SMARCD1, PNPLA4, JMJD7, KDM4A, PPP2R2D, BLM, PRKCQ, SLC12A7, PPFIA4, JADE3, PDLIM3, RBM12B, ATP2A3,
CRYBB2, ZNF234, MCOLN3, THNSL1, MLXIPL, SALL2, ZNF702P, TAS2R16, GRM4, VCX2, PAM16, PIP, STK4, APH1A, EXO1, GHRH, GYG2, CLEC10A, SLC19A1, SRF, IPO9, LOC100507397, ATP13A2, SPX, KDM3B,
CSF2RB, NOLC1, SH3PXD2A, TTC9, TOMM20, MAML1, SLC28A1, NXN, C3orf52, DGKD, ING4, SLC6A5, IGHV5-78, CGREF1, TCF20, RBBP5, SMARCC1, ZBED2, NARS2, ICOSLG, NKTR, ADGRL1, GCNT2, TLK2, HCFC1,
MYCT1, HSPG2, AGPAT2, PURG, RBM19, ZNF91, MMRN1, MTMR1, CEP350, KRT24, DNPH1, PILRB, GYPE, MTERF1, EGLN3, TUBD1, ARHGEF17, ZCCHC8, PMEPA1, U2SURP, GRAP, FA2H, ZNF362, DOK4, H1-6,
SUPT16H, SHTN1, CRYGD, NPHS1, KRT36, CCNE1, ENGASE, NSUN5, HMGN3, MSH3, PIK3R4, HOXB5, FUBP1, PTP4A3, POLR1D, PDE9A, ERO1B, SFRP5, CD244, P2RX1, KIAA0485, REL, PXMP2, ZNF816, SAA3P,
PTCH1, MGAT5, BLZF1, CXCL5, POGK, WSCD1, ANKZF1, REEP1, IFT22, KLK3, RAB25, ARHGAP32, RPL39, GOLGA2P5, CNOT1, RBP3, CCL25, RNF19A, CSNK1G1, HNRNPAB, SF3B1, ADPRM, CDADC1, NOL11, SRRM2,
DEFA5, HP, LCAT, FLAD1, RANBP2, SSR2, NFATC3, FAM66D, KRT5, SIRT5, SMAD5, MTF2, TET3, DCLK2, GBF1, PTPRF, NOL6, CHTOP, VCPIP1, ZNF696, ITGB3BP, EFHC2, PSTPIP1, LIMD2, PUM1,
RASGRP2, IGFALS, VPS72, FCGR1BP, ABHD3, SMG1, LATS1, IBA57, NLGN3, IFT74, PCDHGB5, NSUN5P2, ABCC8, CPSF6, ZNF710, PPP6R3, SULT2A1, UIMC1, DCAF4, HNRNPL, ZNF770, XDH, MAST1, MAPK4, KCNJ6,
ABCA5, RCC1, PPP1R26, DDX42, KRT81, RAB40AL, EIF4A3, HOXA7, ZFX, CYP2C9, YLPM1, INPP5D, LARP4B, TCL6, RBM41, VWA1, MCCC2, H2BC8, AP1G2, PCSK6, C1orf56, MAP3K2, TINAGL1, KIF2A, PSG5,
MICOS10P1, CCDC186, EHHADH, PDZD2, WDR48, RNF44, PAK6, LMNB1, PSG11, SLC7A1, DCAF7, MUTYH, PITX2, AVIL, OR2W1, ARHGAP26, POLR2A, ATP11A, ZNF224, CD1B, NET1, TCL1A, ARNT, RBMX, ADRB2,
PRPF8, SERPINB10, BCL2L11, NUP160, PIM2, PRSS2, RMND5A, PPIL6, RPS13, PPWD1, NRF1, RSRC2, SDC3, PTPRT, STAP1, BAK1, IQCB1, LSM2, GLO1, SMCHD1, NUP98, SCN1A, G3BP1, ZC3H11A, ITGA2B,
CACYBP, SETD5, NAE1, ALMS1, PRUNE1, FRMPD4, COL18A1, LRRC3, IGHM, GSE1, GAL, FAM234B, HERC2, PACS1, SLC25A16, CYP1A2, ORC2, ASB9, PBX2, WIF1, HOXB6, FLT1, CTPS1, NEK3, ORC6,
AKAP13, ZNF675, HES1, SBSPON, CD22, HDHD3, PKP1, FOXO4, CACNA1G, ORC5, NELL1, GZMH, PAPOLB, UTP14A, SPIB, PDCD11, GSTM3, CNOT8, ADIRF, SST, KAT7, POLR1E, ZNF771, TFR2, CPLX2,
CKS1B, NFATC1, STYK1, ZMYM1, CEBPZ, ASIC3, SAMD14, MBOAT2, RUFY2, VASH2, EXOC6B, RFC1, LGALS14, PRRC2B, BRD7P3, CORO2A, RBM15, RIOX1, HNRNPC, LOC100294145, CD79B, FKSG49, NOTCH1, LINC00260, CHM,
WRAP73, MYF5, RABIF, C2orf68, ANGPTL4, CABYR, HEMK2, NUP188, DAZAP1, BCL2, LUZP1, PPP6R2, DDX10, EGF, CLSPN, PLEK, NUP214, GOSR1, UBR2, EXPH5, COL10A1, TSBP1, SNRPN, GML, CCT3,
MX2, ARHGDIG, MUC13, WT1-AS, YEATS2, POLA1, TIE1, SEPTIN4, MYCBP, TEFM, MYC, SNRPG, HOXC13, SLC7A6, MXRA5, TRBC2, WDHD1, VEZT, PDIA2, HOXB13, BAMBI, ABCD3, SND1-IT1, PPRC1, RBM34,
LCN2, HUWE1, VAX2, SLC5A6, IL2RA, TBL1Y, ARSD, LINC01558, MAPK8, AZGP1, IL1R2, RAB3GAP1, TFAM, PPP1R16B, DAB1, C5AR2, PPIL2, COIL, GART, DELE1, IL1RAPL1, DSC2, RASAL2, PRB3, ROR2,
SLC22A13, FAF1, GINS3, TRAIP, SCN9A, TTLL4, TTC38, OR1A1, LILRB2, TMCO1, ARHGAP19, BCLAF1, NOP2, OPRL1, LOC647070, RPL27A, ABCG1, DBR1, LY6G6E, SASH3, EDRF1, PLEKHS1, MYCN
